microRNA set: O-glycan processing, core 1 (GO:0016267)
Species: Homo sapiens
Database: miEAA, GO Annotations indirect mature

microRNAs (68):
- hsa-miR-6516-5p
- hsa-miR-4433a-3p
- hsa-miR-4445-3p
- hsa-miR-1910-3p
- hsa-miR-6499-3p
- hsa-miR-7703
- hsa-let-7a-5p
- hsa-miR-25-3p
- hsa-miR-653-5p
- hsa-miR-3612
- hsa-miR-548al
- hsa-miR-216b-5p
- hsa-miR-92a-3p
- hsa-miR-510-3p
- hsa-miR-6732-3p
- hsa-miR-4742-5p
- hsa-miR-3622b-3p
- hsa-miR-5699-3p
- hsa-miR-4325
- hsa-miR-455-3p
- hsa-miR-32-5p
- hsa-miR-10b-5p
- hsa-miR-3190-5p
- hsa-miR-3065-5p
- hsa-miR-363-3p
- hsa-miR-375-3p
- hsa-miR-2467-3p
- hsa-let-7b-5p
- hsa-miR-6849-3p
- hsa-miR-6765-3p
- hsa-miR-6511a-5p
- hsa-miR-4470
- hsa-miR-5186
- hsa-miR-4786-5p
- hsa-miR-8063
- hsa-miR-10a-5p
- hsa-miR-4421
- hsa-miR-196a-3p
- hsa-miR-4537
- hsa-miR-367-3p
- hsa-miR-1827
- hsa-miR-6086
- hsa-miR-148b-3p
- hsa-miR-942-3p
- hsa-miR-26b-5p
- hsa-miR-4753-3p
- hsa-miR-4257
- hsa-miR-4684-5p
- hsa-miR-550b-2-5p
- hsa-miR-92b-3p
- hsa-miR-339-5p
- hsa-miR-3622a-3p
- hsa-miR-3926
- hsa-miR-130b-5p
- hsa-miR-650
- hsa-miR-3675-3p
- hsa-miR-6771-3p
- hsa-miR-4768-3p
- hsa-miR-7162-3p
- hsa-miR-1227-3p
- hsa-miR-665
- hsa-miR-548s
- hsa-miR-4695-5p
- hsa-miR-627-3p
- hsa-miR-377-5p
- hsa-miR-544b
- hsa-miR-548as-3p
- hsa-miR-98-5p
